Compound: metronidazole
Species: Homo sapiens
Database: DSigDB
Evidence: approved drug, PubChem bioassay activity

Targets (3):
- ALDH1A1 (aldehyde dehydrogenase 1 family member A1): Potency 7.9433 uM
- DRD2 (dopamine receptor D2)
- EIF4H (eukaryotic translation initiation factor 4H)
